# CINOLAZEPAM

Organism: Homo sapiens
Source: Probes & Drugs

Targets (17):
- GABRA1 (gamma-aminobutyric acid type A receptor subunit alpha1): positive allosteric modulator
- GABRA2 (gamma-aminobutyric acid type A receptor subunit alpha2): positive allosteric modulator
- GABRA3 (gamma-aminobutyric acid type A receptor subunit alpha3): positive allosteric modulator
- GABRA4 (gamma-aminobutyric acid type A receptor subunit alpha4): positive allosteric modulator
- GABRA5 (gamma-aminobutyric acid type A receptor subunit alpha5): positive allosteric modulator
- GABRA6 (gamma-aminobutyric acid type A receptor subunit alpha6): positive allosteric modulator
- GABRB1 (gamma-aminobutyric acid type A receptor subunit beta1): positive allosteric modulator
- GABRB2 (gamma-aminobutyric acid type A receptor subunit beta2): positive allosteric modulator
- GABRB3 (gamma-aminobutyric acid type A receptor subunit beta3): positive allosteric modulator
- GABRD (gamma-aminobutyric acid type A receptor subunit delta): positive allosteric modulator
- GABRE (gamma-aminobutyric acid type A receptor subunit epsilon): positive allosteric modulator
- GABRG1 (gamma-aminobutyric acid type A receptor subunit gamma1): positive allosteric modulator
- GABRG2 (gamma-aminobutyric acid type A receptor subunit gamma2): positive allosteric modulator
- GABRG3 (gamma-aminobutyric acid type A receptor subunit gamma3): positive allosteric modulator
- GABRP (gamma-aminobutyric acid type A receptor subunit pi): positive allosteric modulator
- GABRQ (gamma-aminobutyric acid type A receptor subunit theta): positive allosteric modulator
- TSPO (translocator protein): binding agent
